Organism: Homo sapiens
Source: Harmonizome dataset GO Cellular Component Annotations 2025
Set type: cellular component
Association: gene-cellular component associations from curated gene annotations
Measurement: association by literature curation

Genes (17):
AP2B1, CLINT1, CLTA, CLTB, CLTC, ENTHD1, EPN1, EPN2, EPN3, EPS15, EPS15L1, KCNQ5, MYCBPAP, NECAP1, NECAP2, PICALM, SYNJ1

Gene list: clathrin coat
A membrane coat found on coated pits and some coated vesicles; consists of polymerized clathrin triskelions, each comprising three clathrin heavy chains and three clathrin light chains, linked to the membrane via one of the AP adaptor complexes. (Gene Ontology, GO_0030118)
Link: http://amigo.geneontology.org/amigo/term/GO:0030118
